Disease: tumor predisposition syndrome 3
Species: Homo sapiens
Database: GenCC gene-disease validity submissions
Identifier: MONDO:0014368

Genes (1):
- POT1 (protection of telomeres 1): moderate (autosomal dominant, Ambry Genetics); definitive (autosomal dominant, ClinGen) PMID:24686849 PMID:27869160
